Organism: Bos taurus
Source: Gene Ontology annotations
Aspect: biological process
Evidence codes: IBA biological aspect of ancestor; IEA electronic annotation; ISS sequence or structural similarity

Genes annotated directly (3):
- LIPC (lipase C, hepatic type): involved in, IBA; IEA
- LIPG (lipase G, endothelial type): involved in, IBA; IEA
- PLA2G3 (phospholipase A2 group III): involved in, IEA; ISS

Genes annotated directly: involved in, IEA (6):
- APOA2 (apolipoprotein A2)
- APOA1 (apolipoprotein A1)
- APOA4 (apolipoprotein A4)
- APOE (apolipoprotein E)
- SCARB1 (scavenger receptor class B member 1)
- ABCA5 (ATP binding cassette subfamily A member 5)

Genes annotated directly: involved in, IBA (4):
LPL, PNLIPRP2, PNLIPRP3, PNLIP

GO term: high-density lipoprotein particle remodeling
The acquisition, loss or modification of a protein or lipid within a high-density lipoprotein particle, including the hydrolysis of triglyceride by hepatic lipase, with the subsequent loss of free fatty acid, and the transfer of cholesterol esters from LDL to a triglyceride-rich lipoprotein particle by cholesteryl ester transfer protein (CETP), with the simultaneous transfer of triglyceride to LDL.
Identifier: GO:0034375
Synonyms: HDL remodeling; HDL remodelling; high-density lipoprotein particle remodelling
Parent terms: is a plasma lipoprotein particle remodeling
